Organism: Canis lupus familiaris
Source: Gene Ontology annotations
Aspect: molecular function
Evidence codes: IBA biological aspect of ancestor; IDA direct assay; IEA electronic annotation; ISS sequence or structural similarity

Genes annotated directly (4):
- FXYD1 (FXYD domain containing ion transport regulator 1): enables, IDA PMID:12169672; IBA; IEA
- FGF12 (fibroblast growth factor 12): enables, IBA
- FGF11 (fibroblast growth factor 11): enables, IBA
- SCN1B: enables, IEA; ISS

Genes annotated directly: enables, IEA (10):
- A0A8I3MQN7
- CAV3 (caveolin 3)
- FXYD5 (FXYD domain containing ion transport regulator 5)
- GLRX (glutaredoxin)
- NEDD4L (NEDD4 like E3 ubiquitin protein ligase)
- PTPN3 (protein tyrosine phosphatase non-receptor type 3)
- RANGRF (RAN guanine nucleotide release factor)
- SCN3B
- TMEM168 (transmembrane protein 168)
- TMPRSS3 (transmembrane serine protease 3)

Genes annotated directly: enables, IBA; IEA (9):
FXYD6, A0A8I3Q152, FXYD7, FXYD4, SNTA1, FXYD2, A0A8I3MJK1, FXYD3, SCN2B

Further genes annotated to more specific terms (1):
- NEDD4 (NEDD4 E3 ubiquitin protein ligase)

GO term: sodium channel regulator activity
Binds to and modulates the activity of a sodium channel.
Identifier: GO:0017080
Parent terms: is a ion channel regulator activity
Child terms with annotated genes: sodium channel inhibitor activity (4)
